GO term: ribonucleoprotein complex
Species: Danio rerio
Database: Gene Ontology annotations
Description: A macromolecular complex that contains both RNA and protein molecules.
Identifier: GO:1990904
Synonyms: protein-RNA complex; RNA-protein complex; RNP
Parent terms: is a protein-containing complex
Child terms with annotated genes: spliceosomal complex (73); telomerase holoenzyme complex (8); sno(s)RNA-containing ribonucleoprotein complex (13); small nuclear ribonucleoprotein complex (26); ribonuclease P complex (5); preribosome (43); RNAi effector complex (23); ribosomal subunit (58); signal recognition particle (2); cytosolic translation preinitiation complex (15); histone pre-mRNA 3'end processing complex (1)
Aspect: cellular component
Evidence codes: IBA biological aspect of ancestor; IEA electronic annotation; ISS sequence or structural similarity

Genes annotated directly (2):
- hnrnpub (heterogeneous nuclear ribonucleoprotein Ub): part of, IBA; IEA
- larp7 (La ribonucleoprotein 7, transcriptional regulator): part of, IEA; ISS

Genes annotated directly: part of, IEA (12):
- tep1 (telomerase-associated protein 1)
- elavl4 (ELAV like RNA binding protein 4)
- ro60 (Ro60, Y RNA binding protein)
- ssb (small RNA binding exonuclease protection factor La)
- elavl1a (ELAV like RNA binding protein 1a)
- elavl2 (ELAV like RNA binding protein 2)
- elavl1b (ELAV like RNA binding protein 1b)
- rbms1b (RNA binding motif, single stranded interacting protein 1b)
- elavl3 (ELAV like RNA binding protein 3)
- snrnp35 (small nuclear ribonucleoprotein 35 (U11/U12))
- rbms2a (RNA binding motif, single stranded interacting protein 2a)
- rpp14 (ribonuclease P/MRP 14 subunit)

Genes annotated directly: part of, IEA; IBA (4):
celf1, celf2, rbms1a, rbms3

Genes annotated directly: part of, IBA (23):
celf3a, rbm12bb, celf4, celf3b, eef2b, pabpc1a, npm1a, ddx17, hnrnph3, hnrnph1l, nucleolin, grsf1, npm1b, esrp2, pih1d2, ddx5, eef2a.1, eef2l2, pih1d1, dhx9, hnrnpua, esrp1, dazap1

Genes annotated directly: part of, ISS (4):
- mepcea (methylphosphate capping enzyme a)
- mrpl10 (mitochondrial ribosomal protein L10)
- mrpl41 (mitochondrial ribosomal protein L41)
- tefm (transcription elongation factor, mitochondrial)

Further genes annotated to more specific terms (228):
aatf, acd, ago1, ago2, ago3a, ago3b, aqr, bcas2, bms1, bop1, bud13, bud31, cactin, casc3, cfap410, cirbpb, crnkl1, cwc15, cwc22, cwc27, cwf19l1, cwf19l2, dcaf13, ddx46, dhx15,
dhx32a, dhx40, dhx8, dicer1, dkc1, dre-mir-124-4, eif3a, eif3ba, eif3c, eif3d, eif3ea, eif3eb, eif3f, eif3g, eif3ha, eif3hb, eif3i, eif3jb, eif3k, eif3l, eif3m, eif4a3, ess2, fam32a, faub,
fbxw11a, ftsj3, gar1, gemin2, gpkow, heatr1, hnrnpa3, imp3, khdc4, kri1, krr1, linc-mir30e-2, lsm3, lsm6, lsm7, lsm8, ltv1, luc7l, magoh, mak16, mir196c, mir199-3a, mir214a, mphosph10, mrpl1,
mrpl12, mrpl14, mrpl15, mrpl16, mrpl2, mrpl23, mrpl24, mrpl3, mrpl32, mrpl34, mrpl36, mrpl4, mrpl42, mrpl44, mrpl47, mrpl49, mrpl51, mrpl52, mrpl54, mrpl55, mrps10, mrps12, mrps15, mrps18a, mrps24,
mrps26, mrps31, mrps34, mrps35, mrps7, naf1, ngdn, nhp2, nip7, nob1, noc2l, noc4l, nol10, nol6, nop10, nsa2, pdcd11, pes1, pnn, pno1, pop1, pop5, prkra, prorp, prpf18,
prpf31, prpf38a, prpf38b, prpf39, prpf6, prpf8, rbm17, rbm22, rbm48, rbm8a, rbmx, rbmx2, riok2, rmp64, rnpc3, rpf1, rpl10, rpl10a, rpl13, rpl18a, rpl19, rpl23, rpl24, rpl27, rpl34,
rpl35, rpl36, rpl36a, rpl8, rplp0, rpp25a, rpp25b, rpp38, rps15a, rps18, rps21, rps25, rps28, rps3a, rps4x, rps7, rps8a, rpsa, rrp1, rrp36, rrp9, sart3, sde2, sf3b1, sf3b3,
sf3b4, si:ch1073-172f18.2, si:ch211-105f12.3, si:ch211-114c17.1, si:ch211-132d3.4, si:ch211-233f10.7, si:dkey-189a9.6, si:dkey-235h8.1, si:dkey-251i10.3, si:dkey-29h14.11, si:dkey-3h23.2, si:dkey-53i3.1, si:dkey-87o1.3, si:dkeyp-104f11.2, slbp, slu7, smg5, smg6, smg7, smu1a, smu1b, snd1, snrnp200, snrnp27, snrpa1,
snrpb2, snrpc, snrpd2, snrpe, snrpg, srp54, srp72, srrm1, srrm4, syf2, tarbp2, tfip11, tsr1, tssc4, u2af2a, utp15, utp23, utp25, wdr12, wdr36, wdr75, wdr83, yju2, yju2b, zcrb1,
zgc:103692, zmat5, znf830
